SUN5 (Homo sapiens): relations recorded in curated interaction databases

SUN5 interacts with APP (BioGRID) [PMID 21832049]; KLHL36 (BioGRID) [PMID 33961781]; SPAG4 (IntAct/BioGRID) [PMID 32296183]; UBC (BioGRID) [PMID 23314748].